Organism: Mus musculus
Source: Gene Ontology annotations
Aspect: biological process
Evidence codes: IEA electronic annotation; IGI genetic interaction; ISO sequence orthology; ISS sequence or structural similarity; NAS non-traceable author statement

Genes annotated directly (5):
- Dcaf15 (DDB1 and CUL4 associated factor 15): involved in, ISS; IEA; ISO
- Klrd1: involved in, NAS PMID:18448674
- Lep (leptin): involved in, ISS; IEA; ISO
- Sh2d1b2 (SH2 domain containing 1B2): acts upstream of or within, IGI with Slamf7 PMID:19151721
- Slamf7 (SLAM family member 7): acts upstream of or within, IGI with Sh2d1b2 PMID:19151721

Complexes and other annotated entities (3):
- CD94-NKG2A natural killer receptor complex: involved in, NAS PMID:18448674
- CD94-NKG2C natural killer receptor complex: involved in, NAS PMID:18448674
- CD94-NKG2E natural killer receptor complex: involved in, NAS PMID:18448674

Further genes annotated to more specific terms (44):
Axl Bloc1s3 Bloc1s6 Cd244a Clec12a Clnk Fgr Flt3l Gas6 Havcr2 Hps1 Il12a Il12b Il12rb1 Il12rb2 Il15 Il15ra Il18 Il21 Il23a Irf1 Jak2 Lgals9 Lilrb4a Lyst
Pglyrp1 Pglyrp2 Pglyrp3 Pglyrp4 Pibf1 Prdm1 Ptpn22 Raet1b Rasgrp1 Rhbdd3 Stat5a Stat5b Ticam1 Tox Tyk2 Tyrobp Ulbp1 Zbtb1 Zfp683

GO term: regulation of natural killer cell activation
Any process that modulates the frequency, rate or extent of natural killer cell activation.
Identifier: GO:0032814
Synonyms: regulation of NK cell activation
Parent terms: is a regulation of lymphocyte activation
Regulates: regulates natural killer cell activation
Child terms with annotated genes: negative regulation of natural killer cell activation (12); positive regulation of natural killer cell activation (29); regulation of natural killer cell proliferation (13); regulation of natural killer cell differentiation (19)
